Organism: Homo sapiens
Source: Enrichr library Rare Diseases AutoRIF ARCHS4 Predictions
Set type: genes associated with a disease
Resource: https://amp.pharm.mssm.edu/geneshot/

Genes (200):
CYP2D6, STK40, AGPAT3, NR1I2, EHBP1L1, TMEM259, HPX, ABCG8, ALDH2, CLCN7, GYS2, OGFR, ADH1A, SERPINC1, UGT2B10, AGT, RXRA, C8A, ANAPC2, MYO9B, SLC25A47, HPR, PPP1R12C, WDR81, ARHGEF2,
MAT1A, FCGRT, PPP6R1, GRN, WBP2, ORM2, PROC, SLC38A3, HAO1, HPD, F11, TMBIM1, TMEM127, F2, C8B, APOC3, DPYS, KNG1, SLCO1B1, HSD17B6, ILRUN, FGA, AGXT, PCYT2, NR1H4,
SEC16B, UGT2B7, DNM2, C3, SIRPA, SLC2A2, C4B, GAK, CTDSP1, AP1B1, ANXA11, SERPINA4, SERPINA1, ITPK1, PPP6R2, FGL1, TF, MST1, SUN2, GRAMD4, IL13RA1, HGFAC, EPHX1, GJB1, HPN,
INF2, ACSM5, ISY1-RAB43, SAA4, PACSIN2, IQSEC1, ATXN7L3, ARAP1, RP5-966M1.6, APOA5, HP, NUCB1, CLPTM1, AKR1C4, FGB, UGT1A4, APOC2, USF2, CYP4F2, ITIH4, VTN, SELENOP, FTCD, ACADVL, ORM1,
ARHGEF11, TGOLN2, CYP2C8, MLXIPL, CERS2, PSAP, C3P1, PLG, PLEKHM2, KHNYN, C4A, ITIH1, SLC22A1, UGT2B4, RAPGEF1, ZSWIM8, MAOB, ARHGEF10L, KLF13, CTSZ, GAA, AMBP, RP4-608O15.3, NOP9, F5,
TLN1, PAH, ASGR2, ITIH3, PRODH2, MAN2B1, TMT1A, SLC66A2, ANGPTL3, C5, BAAT, TAOK2, CYP4A11, MINK1, CEBPA, GLUD1, C4BPA, SLC38A10, PNPLA6, SLCO2B1, ABCD1, NAGLU, TMPRSS6, C2, TOLLIP,
STAT6, C6, OTC, FURIN, CFB, CAMTA2, MBL2, MGAT1, UROC1, TPCN1, RUSF1, SLC22A7, TMEM63B, ANG, CPB2, APOC1, ALDH4A1, POR, ACAA1, GRINA, PC, HGD, CYP27A1, ALB, SDS,
ARG1, MTND4P20, TDO2, WDTC1, PCK2, F7, INHBC, SERPIND1, GLYCTK, MOGS, ADH6, PLEKHO2, CFHR5, C1RL, APOC4-APOC2, SBF1, F9, APOH, CYP2C9, SERPINF2, H6PD, MGAT4B, CYP2E1, G6PC1, UPF1

Gene set: Acanthocytosis
